Relations of Homo sapiens SYCE1L in curated interaction databases, through Pathway Commons

SYCE1L interacts with ALDH18A1 (BioGRID) [PMID 32296183]; ANKRD36 (BioGRID) [PMID 32296183]; ATF5 (BioGRID) [PMID 32296183]; BFSP2 (BioGRID) [PMID 32296183]; BOLL (BioGRID) [PMID 32296183]; C1orf216 (BioGRID) [PMID 32296183]; C22orf39 (BioGRID) [PMID 32296183]; CALN1 (BioGRID) [PMID 32296183]; CCDC146 (BioGRID) [PMID 32296183]; CCDC196 (BioGRID) [PMID 32296183]; CCHCR1 (BioGRID) [PMID 32296183]; CENPP (BioGRID) [PMID 32296183]; CST1 (BioGRID) [PMID 32296183]; CYTH4 (BioGRID) [PMID 32296183]; DPPA3 (BioGRID) [PMID 32296183]; EPC1 (BioGRID) [PMID 32296183]; FGA (BioGRID) [PMID 32296183]; HSF2BP (BioGRID) [PMID 32296183]; IQCJ-SCHIP1 (BioGRID) [PMID 32296183]; KCNIP2 (BioGRID) [PMID 32296183]; KIAA1328 (BioGRID) [PMID 32296183]; LCA5L (BioGRID) [PMID 32296183]; LNX1 (BioGRID) [PMID 32296183]; MED10 (BioGRID) [PMID 32296183]; NOL4 (BioGRID) [PMID 32296183].
SYCE1L interacts with NTAQ1 (BioGRID) [PMID 32296183]; ODF1 (BioGRID) [PMID 32296183]; OIP5 (BioGRID) [PMID 32296183]; PFDN5 (BioGRID) [PMID 32296183]; SCHIP1 (BioGRID) [PMID 32296183]; SLC7A8 (BioGRID) [PMID 32296183]; SMARCD1 (BioGRID) [PMID 32296183]; SPHKAP (BioGRID) [PMID 32296183]; SRSF10 (BioGRID) [PMID 32296183]; TNNI1 (BioGRID) [PMID 32296183]; TRAPPC13 (BioGRID) [PMID 32296183]; ZNF526 (BioGRID) [PMID 32296183].